Organism: Caenorhabditis elegans
Source: WormEnrichr library GO Biological Process 2018
Set type: genes annotated to a Gene Ontology biological process

Genes (30):
- ddx-17 (RNA helicase)
- pro-1 (Pre-rRNA-processing protein pro-1)
- rps-7 (Small ribosomal subunit protein eS7)
- byn-1 (Cell adhesion protein byn-1)
- dcr-1 (Death-promoting deoxyribonuclease)
- rrp-1 (Ribosomal RNA processing protein 1 homolog)
- disl-2 (DIS3-like exonuclease 2)
- lin-28 (Protein lin-28)
- ZC434.4 (Ribosomal RNA-processing protein 7 homolog)
- popl-1 (Ribonucleases P/MRP protein subunit popl-1)
- popl-7 (Protein kish)
- nol-9 (Polynucleotide 5'-hydroxyl-kinase nol-9)
- C18A3.3 (putative rRNA-processing protein EBP2 homolog)
- ZK795.3 (Brix domain-containing protein ZK795.3)
- popl-4 (Ribonuclease P protein subunit p29)
- dis-3 (putative exosome complex exonuclease RRP44)
- pup-2 (PAP-associated domain-containing protein)
- ddx-15 (Pre-mRNA-splicing factor ATP-dependent RNA helicase ddx-15;RNA helicase)
- C48B6.2 (U3 small nucleolar ribonucleoprotein imp3)
- nol-6 (Nucleolar protein 6)
- F10E7.5 (Ribosome assembly factor mrt4)
- ncbp-1 (Nuclear cap-binding protein subunit 1)
- srrt-1 (Serrate RNA effector molecule homolog)
- F44G4.1 (Brix domain-containing protein F44G4.1)
- H35B03.2 (Ribonuclease P protein subunit p30)
- drsh-1 (Ribonuclease 3)
- F55F10.1 (Midasin;VWFA domain-containing protein)
- pash-1 (DRBM domain-containing protein)
- Y45F10D.7 (Small-subunit processome Utp21 domain-containing protein)
- ddx-23 (putative ATP-dependent RNA helicase DDX23)

Gene list: ncRNA processing (GO:0034470)
